Organism: Macaca mulatta
Source: Gene Ontology annotations
Aspect: molecular function
Evidence codes: IEA electronic annotation

Genes annotated directly (2):
- SLC22A1 (solute carrier family 22 member 1): enables, IEA
- SLC22A2 (solute carrier family 22 member 2): enables, IEA

Further genes annotated to more specific terms (7):
HSP90AB1, SLC28A1, SLC28A2, SLC28A3, SLC29A1, SLC29A2, SLC29A3

GO term: pyrimidine nucleoside transmembrane transporter activity
Enables the transfer of a pyrimidine nucleoside, a pyrimidine base covalently bonded to a ribose or deoxyribose sugar from one side of a membrane to the other.
Identifier: GO:0015214
Parent terms: is a nucleoside transmembrane transporter activity
Child terms with annotated genes: cytidine transmembrane transporter activity (2); uridine transmembrane transporter activity (7)
